aortic valve atresia
Mus musculus, Mouse Genome Informatics, Mammalian Phenotype annotations of single-gene genotypes

congenital closure of the aortic valve

Identifier: MP:0006115
Synonyms: aortic semi-lunar valve atresia; aortic semilunar valve atresia; aortic valvar atresia; left arterial valve atresia; left semi-lunar valve atresia; left semilunar valve atresia
Parent terms: is a abnormal aortic valve morphology

Genes whose perturbation gives this phenotype (4):
- b2b3077Clo: b2b3077Clo/b2b3077Clo
- b2b635Clo: b2b635Clo/b2b635Clo PMID:28530678
- Cxcr4 (C-X-C motif chemokine receptor 4): Cxcr4<b2b220Clo>/Cxcr4<b2b220Clo>
- b2b3077.2Clo: b2b3077.2Clo/b2b3077.2Clo
